Set: OFD1
Species: Homo sapiens
Database: Harmonizome dataset Pathway Commons Protein-Protein Interactions
Description: oral-facial-digital syndrome 1. This gene is located on the X chromosome and encodes a centrosomal protein. A knockout mouse model has been used to study the effect of mutations in this gene. The mouse gene is also located on the X chromosome, however, unlike the human gene it is not subject to X inactivation. Mutations in this gene are associated with oral-facial-digital syndrome type I and Simpson-Golabi-Behmel syndrome type 2. Many pseudogenes have been identified; a single pseudogene is found on chromosome 5 while as many as fifteen have been found on the Y chromosome. Alternatively spliced transcripts have been described for this gene but the biological validity of these transcripts has not been determined. [provided by RefSeq, Jul 2008] (NCBI Entrez Gene Database, 8481)
Link: http://www.ncbi.nlm.nih.gov/gene/8481
Set type: interacting protein
Association: protein-protein associations from low-throughput or high-throughput protein-protein interaction data
Measurement: association by data aggregation

Genes (251):
FUBP3, AMER1, TUBB1, FGFR1OP2, TRRAP, SSB, RPS3A, TUFM, IGF2BP2, STRIP1, TUBB, TUBA4A, PPFIBP1, FRYL, KIAA1671, RABEP1, HDAC6, DNAJA1, RAB35, TP53BP2, SLMAP, SPTAN1, STRN3, TAB1, EIF4EBP1,
UTRN, CCSER2, CBX3, PPFIA1, XRCC5, CSPP1, PFKP, SPICE1, SUFU, PKP4, CDK11B, ACTBL2, CCDC138, RASAL2, XPR1, SLC25A3, KEAP1, RPL11, MAP1LC3B, CEP89, NME7, STXBP4, NCKAP5L, HTR7, RALGAPB,
PLEKHG1, MPHOSPH9, SNTB2, PLK1, RPL27A, CCP110, TUBB2A, LZTS2, TBK1, RPL23, EIF4ENIF1, MAP1B, AMOT, PIBF1, CEP72, TUBB3, AMOTL1, AMOTL2, RABGEF1, PPP1R13B, CAD, PCM1, GLMN, CLIP1, KIAA0753,
LIN7C, SFPQ, CTTNBP2, GFOD1, GIGYF1, EEF1A1, CCDC77, BAG2, MYH14, PALS1, SQSTM1, NIN, RUFY3, WBP4, H2AC7, NOTCH2, SSX2IP, TNRC6B, RPLP0, CEP192, SPG7, LATS1, PLEKHA7, WWC1, RASSF8,
TCHP, NINL, HSPA8, HSPA5, CCDC85C, ANAPC5, UNK, MOB4, PARD3, TUBA1B, GLI2, LUC7L2, PLEKHA5, DHX9, HELZ, RPS25, NIPSNAP2, SLC25A5, RUVBL1, CPVL, CNTROB, RPL12, CEP170B, NUP160, SUPT16H,
PLEKHA1, H4C6, MAGI1, TNKS, ECPAS, ACTC1, BIRC6, STK4, TJP2, CYLD, NIPSNAP1, MATR3, RPS5, CEP152, KIRREL1, NOTCH1, HSPD1, MIA3, SIPA1L3, KIF7, CEP85, TRIM27, CCDC88C, ALMS1, NHSL3,
MYH9, LIMD1, MPDZ, HSP90AA1, MYLK2, SEC16A, RBM15, CGN, CTTNBP2NL, PUM1, LATS2, RPL30, PATJ, AURKA, RPS11, HSP90AB1, SACK1B, STRN, SNTB1, MOB1A, CEP126, STRN4, AJUBA, VOPP1, AKAP9,
RADIL, TUBB6, PPP1CA, RPS18, PAK4, ALG13, RPS15A, RPS3, ANKRD26, GLI3, CAPNS1, SIKE1, ACTB, SIPA1L1, CEP295, ENTR1, PAN2, TUBA1A, NYNRIN, RPLP1, TBKBP1, UBC, CPAP, RPL23A, CBX5,
PTPN13, CTNNB1, APC, TUBGCP2, H2BC7, FYCO1, TUBA8, PHLDB2, KIAA1549, MCM7, HNRNPU, PDZD11, CPEB4, MFAP4, RPS4Y1, RPS13, RPS17, TUBA1C, TJP1, SIPA1L2, HNRNPUL2, H3-4, JCAD, IQGAP1, STK3,
GPRASP1, ERC1, EIF6, KIFBP, GRIP1, ANAPC1, SORBS1, BAG5, GTF2I, CDK11A, USP54, XRCC6, CALM1, GLI1, KMT5C, SAV1, RALGAPA1, TRIM37, ITGB3BP, RASSF2, MIPOL1, TANC2, PRKCI, PTPN14, TNRC6A,
S100A2
